Organism: Homo sapiens
Source: Harmonizome dataset HMDB Metabolites of Enzymes
Set type: metabolite
Association: protein-metabolite associations by manual literature curation
Measurement: association by literature curation

Genes (34):
- APOA1 (apolipoprotein A1)
- APOA4 (apolipoprotein A4)
- APOA5 (apolipoprotein A5)
- APOB (apolipoprotein B)
- APOC3 (apolipoprotein C3)
- APOE (apolipoprotein E)
- CD36 (CD36 molecule (CD36 blood group))
- CEL (carboxyl ester lipase)
- CES1 (carboxylesterase 1)
- CETP (cholesteryl ester transfer protein)
- CPT1A (carnitine palmitoyltransferase 1A)
- CPT1B (carnitine palmitoyltransferase 1B)
- CPT2 (carnitine palmitoyltransferase 2)
- DGAT1 (diacylglycerol O-acyltransferase 1)
- DGAT2 (diacylglycerol O-acyltransferase 2)
- LIPA (lipase A, lysosomal acid type)
- LIPC (lipase C, hepatic type)
- LIPE (lipase E, hormone sensitive type)
- LIPF (lipase F, gastric type)
- LIPG (lipase G, endothelial type)
- LPL (lipoprotein lipase)
- MGLL (monoglyceride lipase)
- MOGAT1 (monoacylglycerol O-acyltransferase 1)
- MOGAT2 (monoacylglycerol O-acyltransferase 2)
- MOGAT3 (monoacylglycerol O-acyltransferase 3)
- MTTP (microsomal triglyceride transfer protein)
- P4HB (prolyl 4-hydroxylase subunit beta)
- PLB1 (phospholipase B1)
- PNLIP (pancreatic lipase)
- PNLIPRP1 (pancreatic lipase related protein 1)
- PNLIPRP2 (pancreatic lipase related protein 2 (gene/pseudogene))
- PNPLA3 (patatin like domain 3, 1-acylglycerol-3-phosphate O-acyltransferase)
- PNPLA4 (patatin like domain 4, phospholipase and triacylglycerol lipase)
- SLC27A1 (solute carrier family 27 member 1)

Gene list: TG(16:0/18:1(9Z)/20:2n6)
Link: http://www.hmdb.ca/metabolites/HMDB44124
